# mir-130

Organism: Sus scrofa
Source: miEAA, miRBase Family precursor

microRNAs (3):
ssc-mir-130b ssc-mir-130a ssc-mir-301
